# membrane protein complex

Organism: Saccharomyces cerevisiae S288C
Source: Gene Ontology annotations
Aspect: cellular component
Further genes annotated only to more specific terms: 352
Evidence codes: IEA electronic annotation

Any protein complex that is part of a membrane.

Genes annotated directly (3):
- SDH4 (succinate dehydrogenase membrane anchor subunit SDH4): part of, IEA
- SHH4 (protein SHH4): part of, IEA
- TIM18 (Tim18p): part of, IEA

Identifier: GO:0098796
Parent terms: is a protein-containing complex; part of membrane
Child terms with annotated genes: mannan polymerase complex (7); glycosylphosphatidylinositol-N-acetylglucosaminyltransferase (GPI-GnT) complex (6); ESCRT I complex (4); ESCRT II complex (3); ESCRT III complex (7); ER ubiquitin ligase complex (12); signal recognition particle receptor complex (2); signal peptidase complex (4); phosphatidylinositol 3-kinase complex (6); oligosaccharyltransferase complex (9); proton-transporting two-sector ATPase complex (36); membrane coat (36); AP-type membrane coat adaptor complex (13); HOPS complex (7); retromer complex (6); retromer, tubulation complex (3); retromer, cargo-selective complex (3); SNARE complex (27); endoplasmic reticulum Sec complex (4); Sec62/Sec63 complex (4); dolichyl-phosphate-mannose-protein mannosyltransferase complex (5); proton-transporting two-sector ATPase complex, proton-transporting domain (10); proton-transporting two-sector ATPase complex, catalytic domain (8); vacuolar transporter chaperone complex (5); VCP-NPL4-UFD1 AAA ATPase complex (3); Vps55/Vps68 complex (2); GPI-anchor transamidase complex (5); UDP-N-acetylglucosamine transferase complex (3); Dsc E3 ubiquitin ligase complex (6); respiratory chain complex II (succinate dehydrogenase) (7); pore complex (3); ATG2-ATG18 complex (2); cargo receptor complex (5); PAS complex (6); translocon complex (9); clathrin complex (2); Nem1-Spo7 phosphatase complex (2); Ragulator complex (6); EMC complex (7); Asi complex (3); plasma membrane protein complex (17); outer mitochondrial membrane protein complex (21); inner mitochondrial membrane protein complex (41); nuclear membrane protein complex (5); COPII vesicles tethering complex (2); transmembrane transporter complex (73); Ire1 complex (1); ESCRT IV complex (2)
